Organism: Homo sapiens
Source: DSigDB
Evidence: ChEMBL activity

Targets (1):
- AURKB (aurora kinase B)

Compound: Barasertib
